Organism: Mus musculus
Source: miEAA, NPInter mature

microRNAs (3):
mmu-miR-329-3p, mmu-miR-362-5p, mmu-miR-342-3p

microRNA set: Glt8d2
